Organism: Homo sapiens
Source: Enrichr library lncHUB lncRNA Co-Expression
Set type: genes whose expression correlates most with the named gene across public RNA-seq samples
Resource: https://amp.pharm.mssm.edu/lnchub/

Genes (100):
TEKT1, TEKT2, ZBBX, CFAP206, LRRC18, CIMAP3, RSPH4A, TOGARAM2, CNGA4, CDHR4, DNAH12, CFAP46, SPEF1, PIERCE1, SAXO4, VWA3A, CFAP52, STOML3, CDHR3, CATSPERD, CFAP99, DYDC2, AK7, CFAP100, CROCC2,
RIBC1, CFAP90, VWA3B, SAXO2, DNAI1, DCDC2B, C6orf118, FOXJ1, DRC7, LRRC71, LRRC43, DYNLRB2, CCDC33, CFAP144, DRC1, MORN5, C1orf87, ANKRD66, LRRC46, CFAP77, LRRC74B, LDLRAD1, DNAI2, CFAP141, TMEM190,
LOC102723475, CAPS, CIBAR2, ODAD1, CFAP299, MS4A8, CFAP45, CFAP161, CCDC17, ODAD4, ARMC3, AGBL2, DNAH3, CFAP276, SNTN, DNAH9, DRC3, DRC2, CFAP43, TMEM212, TTC16, CFAP53, DNAAF3, CIMIP1, FAM216B,
AKAP14, TPPP3, RSPH1, C11orf16, CFAP107, CFAP184, DNAAF1, DNAAF6, WDR38, TEKT4, CIMIP6, CCDC78, ZMYND10, C11orf97, GAS2L2, MROH9, CFAP157, TUBA4B, ADGB, APOBEC4, SPMIP6, CLXN, ROPN1L, LRRC10B, CAPSL

Gene list: LINC02779
